Organism: Candida tropicalis MYA-3404
Source: Gene Ontology annotations
Aspect: molecular function
Evidence codes: IEA electronic annotation

Genes annotated directly (1):
- CTRG_00396: enables, IEA

GO term: tRNA (cytidine-N5)-methyltransferase activity
Catalysis of the reaction: a cytidine in tRNA + S-adenosyl-L-methionine = a 5-methylcytidine in tRNA + S-adenosyl-L-homocysteine + H+. This modification can occur on several residues, including cytidine(34), cytidine(40), cytidine(48), and cytidine(49).
Identifier: GO:0016428
Synonyms: tRNA (cytidine-5-)-methyltransferase activity; tRNA (cytosine-5-)-methyltransferase activity
Parent terms: is a tRNA (cytidine) methyltransferase activity
